MIOS (Homo sapiens): relations recorded in curated interaction databases

MIOS interacts with AIPL1 (IntAct/BioGRID) [PMID 27173435]; ARHGAP24 (BioGRID) [PMID 36168627]; BBS7 (IntAct/BioGRID) [PMID 28514442, 33961781]; BLM (IntAct/BioGRID) [PMID 27173435]; CASTOR1 (IntAct/DIP/BioGRID) [PMID 26186194, 26972053, 27487210, 28514442, 33594058, 33961781]; CASTOR2 (IntAct/DIP/BioGRID) [PMID 26972053, 27487210]; CCT2 (BioGRID) [PMID 33961781]; CCT7 (IntAct/BioGRID) [PMID 28514442, 33961781]; CEP43 (IntAct/BioGRID) [PMID 27173435]; CHM (IntAct) [PMID 19615732]; CUL3 (BioGRID) [PMID 35563538]; DEPDC5 (IntAct/BioGRID) [PMID 28199306, 28199315]; DOK3 (IntAct/BioGRID) [PMID 26186194, 28514442, 33961781]; EGLN3 (IntAct/BioGRID) [PMID 26972000]; ESR1 (IntAct/BioGRID) [PMID 31527615]; ESR2 (BioGRID) [PMID 29509190]; FAF1 (BioGRID) [PMID 26389662, 28443643]; FKBP15 (IntAct/BioGRID) [PMID 27173435]; HECW2 (BioGRID) [PMID 24163370]; HERC2 (IntAct/BioGRID) [PMID 25476789, 29426014]; IFITM1 (BioGRID) [PMID 34709727]; IFITM3 (BioGRID) [PMID 34709727]; KLHL20 (IntAct/BioGRID) [PMID 26186194, 28514442, 33961781]; KPTN (BioGRID) [PMID 28199306]; LAMP1 (BioGRID) [PMID 28199306].
MIOS interacts with LAMP2 (BioGRID) [PMID 34079125]; LGALS3BP (IntAct/BioGRID) [PMID 28514442, 33961781]; LPXN (IntAct/BioGRID) [PMID 28514442, 33961781]; MCM7 (IntAct) [PMID 23764002]; MFAP5 (BioGRID) [PMID 33961781]; NPRL2 (IntAct/BioGRID) [PMID 28199306, 28199315]; NPRL3 (IntAct) [PMID 28199315]; NTAQ1 (IntAct/BioGRID) [PMID 27107012]; NTRK1 (BioGRID) [PMID 25921289]; PAEP (BioGRID) [PMID 33961781]; PATZ1 (IntAct/BioGRID) [PMID 27173435]; PDE5A (IntAct/BioGRID) [PMID 27173435]; PFDN4 (IntAct/BioGRID) [PMID 28514442, 33961781]; PLAAT4 (BioGRID) [PMID 33961781]; PLEKHA4 (BioGRID) [PMID 31091453]; PLEKHM1 (IntAct/BioGRID) [PMID 33452816]; PPM1H (IntAct/BioGRID) [PMID 27880917]; PRKN (BioGRID) [PMID 35509820]; RAB7A (BioGRID) [PMID 34432599]; RAB9A (IntAct/BioGRID) [PMID 29568061, 34079125]; RAE1 (BioGRID) [PMID 19615732]; RBBP5 (BioGRID) [PMID 33961781]; RFPL2 (IntAct/BioGRID) [PMID 26186194, 28514442, 33961781]; RFPL4B (IntAct/BioGRID) [PMID 26186194, 28514442, 33961781]; RGS20 (IntAct/BioGRID) [PMID 28514442, 33961781].
MIOS interacts with RNF157 (BioGRID) [PMID 33961781]; RRAGA (BioGRID) [PMID 23723238]; RRAGC (BioGRID) [PMID 23723238]; RXRA (BioGRID) [PMID 33961781]; SEC13 (IntAct/BioGRID) [PMID 25263562, 26186194, 28199315, 28514442, 33961781, 35271311]; SEH1L (IntAct/BioGRID) [PMID 26496610, 28199315]; SESN1 (IntAct/BioGRID) [PMID 25263562]; SESN2 (IntAct/DIP/BioGRID) [PMID 25263562, 26449471, 26586190, 28199315, 35114100]; SESN3 (BioGRID) [PMID 25263562]; SHARPIN (BioGRID) [PMID 33961781]; SIRT6 (BioGRID) [PMID 34244565]; SUPT5H (IntAct/BioGRID) [PMID 27173435]; SZT2 (IntAct/BioGRID) [PMID 28199315]; TAFA4 (IntAct/BioGRID) [PMID 28514442, 33961781]; TRIM67 (BioGRID) [PMID 36215168]; WDR24 (IntAct/DIP/BioGRID) [PMID 23723238, 25263562, 26449471, 26586190, 26972053, 27173435 and 2 more]; WDR59 (IntAct/BioGRID) [PMID 26972053, 28199306, 28199315, 37689310].
MIOS is in a complex with DEPDC5 (CORUM) [PMID 23723238]; NPRL2 (CORUM) [PMID 23723238, 28199315]; NPRL3 (CORUM) [PMID 23723238, 28199315]; SEC13 (IntAct/CORUM) [PMID 14681455, 23723238, 28199315]; SEH1L (IntAct/CORUM) [PMID 14681455, 23723238, 28199315]; SZT2 (CORUM) [PMID 28199315]; WDR24 (IntAct/CORUM) [PMID 14681455, 23723238, 28199315]; WDR59 (IntAct/CORUM) [PMID 14681455, 23723238, 28199315].